M-phase inducer phosphatase 1 (MPIP1)
Therapeutic Target Database, literature-reported target

Gene: CDC25A
Synonyms: Dual specificity phosphatase Cdc25A; Cdc25A phosphatase
Class: Phosphoric monoester hydrolase
EC number: EC 3.1.3.48
Function: Directly dephosphorylates CDK1 and stimulates its kinase activity. Also dephosphorylates CDK2 in complex with cyclin E, in vitro. Tyrosine protein phosphatase which functions as a dosage-dependent inducer of mitotic progression.

Drugs by highest clinical status
Terminated: Ro 20-1724 (inhibitor); MX-7065 (inhibitor)
Investigative: 3-isopropylnaphthalene-1,2-dione (inhibitor); 2-(1-dodecyl-1H-indol-3-yl)acetic acid (inhibitor); (E)-2-(1-decyl-2-oxoindolin-3-ylidene)acetic acid (inhibitor); (Z)-2-(1-decyl-2-oxoindolin-3-ylidene)acetic acid (inhibitor); 1-dodecyl-1H-indole-2,3-dione (inhibitor); 3-isopropyl-4-phenylnaphthalene-1,2-dione (inhibitor); NSC-95397 (inhibitor); 3-isopropyl-4-(phenylamino)naphthalene-1,2-dione (inhibitor); 3-isopropyl-4-(phenylthio)naphthalene-1,2-dione (inhibitor); 4-(p-toluidino)-3-isopropylnaphthalene-1,2-dione (inhibitor)
